Organism: Homo sapiens
Source: GeneSigDB
Tissue: Skin
Study organism: Human
Platform: affy_U133A
Source paper: PMID 15744745, Table1b1

Genes (3):
- DNAJC6 (DnaJ heat shock protein family (Hsp40) member C6)
- LRRC19 (leucine rich repeat containing 19)
- PF4V1 (platelet factor 4 variant 1)

Signature: Skin_Ghosh05_4genes
TABLE 1. Modulation of gene expression in NA8 monolayers in the presence or absence of collagen coating; Genes downregulated in 2D NA8 cultures in the presence of collagen (as compared to monolayer NA8 cells) NA8 cells were cultured in monolayers in the presence or absence of collagen coating for 3 days. Total cellular RNA was then extracted  reverse transcribed  and labeled as described in Materials and Methods prior to hybridization to oligonucleotide chips. Only genes displaying a greater than or equal to threefold up- or downregulation (fold change) in either culture conditions are reported. Statistical significance (P<0.05) refers to duplicate readings of data obtained from two distinct hybridization experiments.
